mRNA N6-methyladenosine dioxygenase activity
Xenopus tropicalis, Gene Ontology annotations

Catalysis of the oxidative demethylation of N6-methyladenosine RNA, with concomitant decarboxylation of 2-oxoglutarate and releases oxidized methyl group on N6-methyladenosine as formaldehyde.

Identifier: GO:1990931
Synonyms: mRNA N(6)-methyladenine demethylase; mRNA N(6)-methyladenosine dioxygenase activity
Parent terms: is a oxidative RNA demethylase activity
Aspect: molecular function
Evidence codes: IBA biological aspect of ancestor; IEA electronic annotation; ISS sequence or structural similarity

Genes annotated directly (2):
- alkbh5 (alkB homolog 5, RNA demethylase): enables, IEA; ISS
- fto (FTO alpha-ketoglutarate dependent dioxygenase): enables, IEA; IBA
